Organism: Homo sapiens
Source: miEAA, GO Annotations indirect mature

microRNAs (110):
hsa-miR-4650-5p hsa-miR-3689e hsa-miR-30c-1-3p hsa-miR-4695-3p hsa-miR-26a-5p hsa-miR-577 hsa-miR-124-3p hsa-miR-186-5p hsa-miR-30c-2-3p hsa-miR-34a-5p hsa-miR-450b-5p hsa-miR-581 hsa-miR-202-3p hsa-miR-6741-3p hsa-miR-6735-5p hsa-miR-338-5p hsa-miR-6785-5p hsa-miR-6840-3p hsa-miR-4253 hsa-miR-3138 hsa-miR-4761-3p hsa-miR-6764-5p hsa-miR-125b-5p hsa-miR-7106-5p hsa-miR-6879-5p
hsa-miR-3689b-5p hsa-miR-338-3p hsa-miR-6805-3p hsa-miR-663b hsa-miR-4632-5p hsa-miR-3689a-5p hsa-miR-15a-5p hsa-miR-423-5p hsa-miR-3689b-3p hsa-miR-181a-5p hsa-miR-450a-1-3p hsa-miR-6862-5p hsa-miR-203a-3p hsa-miR-887-3p hsa-miR-3671 hsa-miR-583 hsa-let-7e-5p hsa-miR-6883-5p hsa-miR-26b-5p hsa-miR-3142 hsa-miR-557 hsa-miR-4728-5p hsa-miR-3913-5p hsa-miR-21-5p hsa-miR-335-5p
hsa-miR-4762-5p hsa-miR-100-3p hsa-miR-548c-3p hsa-miR-758-3p hsa-miR-638 hsa-miR-3163 hsa-miR-887-5p hsa-miR-4726-3p hsa-miR-7108-5p hsa-miR-8071 hsa-miR-30b-3p hsa-miR-8070 hsa-miR-769-3p hsa-miR-1-3p hsa-miR-3689a-3p hsa-miR-548m hsa-miR-149-3p hsa-miR-4520-3p hsa-miR-7843-5p hsa-miR-5571-3p hsa-let-7c-5p hsa-miR-1277-5p hsa-miR-6779-5p hsa-miR-6856-5p hsa-miR-193b-3p
hsa-miR-10b-5p hsa-miR-5691 hsa-miR-16-5p hsa-miR-1233-3p hsa-miR-320a-3p hsa-miR-3689c hsa-miR-182-5p hsa-miR-206 hsa-miR-4436b-3p hsa-miR-4678 hsa-miR-148a-3p hsa-miR-9-5p hsa-miR-218-5p hsa-miR-106a-3p hsa-miR-568 hsa-miR-6807-5p hsa-miR-607 hsa-miR-6758-5p hsa-miR-6788-5p hsa-miR-3680-3p hsa-miR-6799-5p hsa-miR-3122 hsa-miR-6513-5p hsa-miR-3619-5p hsa-miR-1225-3p
hsa-miR-92a-3p hsa-miR-152-3p hsa-miR-1273h-5p hsa-miR-130b-5p hsa-miR-1915-3p hsa-miR-3689f hsa-miR-766-5p hsa-miR-6780a-5p hsa-miR-1245b-5p hsa-miR-507

microRNA set: regulation of vesicle-mediated transport (GO:0060627)
